Gene set: enlarged sebaceous gland
Species: Mus musculus (genes given as human orthologs)
Database: Harmonizome dataset MPO Gene-Phenotype Associations
Description: increased size of the sebum secreting glands of the hair shaft (Mammalian Phenotype Ontology, MP_0000652)
Link: http://www.informatics.jax.org/searches/Phat.cgi?id=MP:0000652
Set type: phenotype
Association: gene-phenotype associations from phenotyping studies of knockout mice
Measurement: association by various assays depending on phenotype

Genes (13):
BARX2, CBS, CD109, CTSV, ELOVL3, ERCC2, GJB6, KDM4C, KRT25, KRT71, SOX21, SP6, ZDHHC21
